PMC5815852-elife-30842-fig2-data6.xls-up To 60 Mg kg-Unnamed 1
Homo sapiens, Enrichr library Rummagene signatures

Study: PMC5815852
Set type: gene sets mined from supplementary tables of open-access papers
Resource: https://rummagene.com/

Labelled up (206):
STAT2, LCP1, C1QC, LGALS9C, CD86, FAM114A2, CLEC6A, HSPB1, S100A10, RTP4, OLFML2B, CXCL16, SLC11A1, H6PD, LAMP1, NPC2, UBD, VWA5A, CP, HSD11B1, SLFN12, MYO1F, CLEC4D, SIGLEC1, SIGLEC24P,
APOBEC1, RIGI, CCND1, PSMB1, KRT14, TLR7, IFI27, THEMIS2, TMEM51, TMEM119, HDC, CES3, IFITM3, EIF2AK2, DAXX, MICOS10-NBL1, IRF1, AKR1B1, PLVAP, TYROBP, RGS1, PHF11, HCAR2, C2, SERPING1,
COL4A1, TREX1, IL15, CMPK2, ANGPTL4, GBP1, ITGAD, C4B, JUNB, DPP7, CD274, CCDC80, MVP, CEBPB, KLK1, ADGRG5, LGALS3BP, PON1, ICAM1, DRAM1, IRF9, IGFBP6, IRF7, PLEK, SP100,
FCGRT, HK3, CAMK1, TMEM176A, C1QB, BST2, C4A, DES, ADAP2, GBP3, PSMB10, CXCL10, CLEC2D, SLC1A3, LY6E, OAS2, SCT, DNAJC7, GRN, STK17B, C1QA, IFI35, CD14, AGRN, RAMP2,
UPK3B, P2RY6, GNS, HSPA1A, APOBR, LY86, HILPDA, STAT1, TAX1BP3, HELZ2, USP41P, RNASE4, HTRA1, PRELP, LPL, GBP2, TAP1, ECM1, TGM2, PSME1, MX2, SORL1, JAML, CLDN5, SLC15A3,
SERPINH1, SAMHD1, VASN, LGALS9B, GPX3, C4B_2, PPA1, SOCS3, CKB, SERPINA3, SDC3, TRAFD1, CXCL9, BMP4, CYGB, SH3BP2, JDP2, USP18, ADAMTS2, NBL1, ASB2, LCK, MMP9, FKBP5, MYDGF,
SNX10, IFIT3, IFIT2, TGFBI, COL6A1, STBD1, SLFN12L, OGFR, CD3E, IGFBP5, CD68, ECRG4, NAPSA, PDLIM4, ANGPT2, CALHM6, IL1B, SIGLECL1, OASL, PARP14, TNFSF13B, LGALS9, IFITM2, MRAP, GAS6,
IFI27L2, WFDC1, CCL4, CCL4L2, MGST1, HMOX1, COL4A2, XDH, CRELD2, SLAMF9, SPIC, ADAR, RCAN1, RAPGEF5, HCAR3, CFB, HGSNAT, SAMD9L, CAV1, DHX58, RBP1, IFI27L1, LST1, MX1, TMEM184B,
HMGCS2, EMP1, FKBP9, MAN2A1, MAP3K8, CCL4L1
